monoacylglycerol lipase activity
Homo sapiens, Harmonizome dataset GO Molecular Function Annotations 2025

Link: http://amigo.geneontology.org/amigo/term/GO:0047372
Set type: molecular function
Association: gene-molecular function associations from curated gene annotations
Measurement: association by literature curation

Genes (15):
ABHD15, ABHD12, ABHD16B, LIPE, ABHD1, PNLIPRP2, ABHD6, ABHD2, ABHD12B, MGLL, ABHD3, DAGLA, ABHD16A, DAGLB, FA2H
